Organism: Homo sapiens
Source: Enrichr library lncHUB lncRNA Co-Expression
Set type: genes whose expression correlates most with the named gene across public RNA-seq samples
Resource: https://amp.pharm.mssm.edu/lnchub/

Genes (100):
- ABHD14A (abhydrolase domain containing 14A)
- AGBL5 (AGBL carboxypeptidase 5)
- ARMCX2 (armadillo repeat containing X-linked 2)
- ATRAID (all-trans retinoic acid induced differentiation factor)
- B9D1 (B9 domain containing 1)
- BCAM (basal cell adhesion molecule (Lutheran blood group))
- BEND7 (BEN domain containing 7)
- C16orf46 (chromosome 16 open reading frame 46)
- CCDC8 (coiled-coil domain containing 8 subunit of 3M complex)
- CLN5 (CLN5 lysosomal BMP synthase)
- CPVL (carboxypeptidase vitellogenic like)
- CRYGB (crystallin gamma B)
- CRYGN (crystallin gamma N)
- CTF1 (cardiotrophin 1)
- CTXN1 (cortexin 1)
- CUTA (cutA divalent cation tolerance homolog)
- DAPK2 (death associated protein kinase 2)
- DDAH2 (DDAH family member 2, ADMA-independent)
- DNAJC28 (DnaJ heat shock protein family (Hsp40) member C28)
- DNAJC30 (DnaJ heat shock protein family (Hsp40) member C30)
- DRC11 (dynein regulatory complex subunit 11)
- ECRG4 (ECRG4 augurin precursor)
- EMX2 (empty spiracles homeobox 2)
- EPOR (erythropoietin receptor)
- FAM171A2 (family with sequence similarity 171 member A2)
- FAM218A (family with sequence similarity 218 member A)
- FBXL2 (F-box and leucine rich repeat protein 2)
- FGFRL1 (fibroblast growth factor receptor like 1)
- FOLR1 (folate receptor alpha)
- FSCN2 (fascin actin-bundling protein 2, retinal)
- FUZ (fuzzy planar cell polarity protein)
- GAL3ST3 (galactose-3-O-sulfotransferase 3)
- GCSH (glycine cleavage system protein H)
- HHEX (hematopoietically expressed homeobox)
- IFT22 (intraflagellar transport 22)
- ING4 (inhibitor of growth family member 4)
- INO80B-WBP1 (INO80B-WBP1 readthrough (NMD candidate))
- INPP5J (inositol polyphosphate-5-phosphatase J)
- ISCA2 (iron-sulfur cluster assembly 2)
- KCNJ16 (potassium inwardly rectifying channel subfamily J member 16)
- KCNK15 (potassium two pore domain channel subfamily K member 15)
- KLHL14 (kelch like family member 14)
- LCN12 (lipocalin 12)
- LDOC1 (LDOC1 regulator of NFKB signaling)
- LIAT1 (ligand of ATE1)
- MFSD6L (major facilitator superfamily domain containing 6 like)
- MIEF2 (mitochondrial elongation factor 2)
- MORN1 (MORN repeat containing 1)
- MTCH1 (mitochondrial carrier 1)
- MUC15 (mucin 15, cell surface associated)
- MVB12A (multivesicular body subunit 12A)
- NAB2 (NGFI-A binding protein 2)
- NPC2 (NPC intracellular cholesterol transporter 2)
- NR2F6 (nuclear receptor subfamily 2 group F member 6)
- NUPR2 (nuclear protein 2, transcriptional regulator)
- PAX8 (paired box 8)
- PBX2 (PBX homeobox 2)
- PLPP3 (phospholipid phosphatase 3)
- PRSS45P (serine protease 45, pseudogene)
- RAB11B (RAB11B, member RAS oncogene family)
- RAPGEF3 (Rap guanine nucleotide exchange factor 3)
- RFXANK (regulatory factor X associated ankyrin containing protein)
- RGL3 (ral guanine nucleotide dissociation stimulator like 3)
- RNF5 (ring finger protein 5)
- RPL15 (ribosomal protein L15)
- RSPH6A (radial spoke head 6 homolog A)
- S100A13 (S100 calcium binding protein A13)
- S100A5 (S100 calcium binding protein A5)
- SLC25A29 (solute carrier family 25 member 29)
- SLC25A38 (solute carrier family 25 member 38)
- SMIM1 (small integral membrane protein 1 (Vel blood group))
- SNX5 (sorting nexin 5)
- SOX12 (SRY-box transcription factor 12)
- TCEA2 (transcription elongation factor A2)
- TG (thyroglobulin)
- TMEM14B (transmembrane protein 14B)
- TMEM243 (transmembrane protein 243)
- TSHR (thyroid stimulating hormone receptor)
- TSTD1 (thiosulfate sulfurtransferase like domain containing 1)
- TXNL1 (thioredoxin like 1)
- VASN (vasorin)
- WBP1 (WW domain binding protein 1)
- WDR86 (WD repeat domain 86)
- WTIP (WT1 interacting protein)
- ZBED11 (zinc finger BED-type containing 11)
- ZBED2 (zinc finger BED-type containing 2)
- ZBTB46 (zinc finger and BTB domain containing 46)
- ZMYND12 (zinc finger MYND-type containing 12)
- ZNF135 (zinc finger protein 135)
- ZNF19 (zinc finger protein 19)
- ZNF208 (zinc finger protein 208)
- ZNF467 (zinc finger protein 467)
- ZNF580 (zinc finger protein 580)
- ZNF599 (zinc finger protein 599)
- ZNF691 (zinc finger protein 691)
- ZNF709 (zinc finger protein 709)
- ZNF879 (zinc finger protein 879)
- ZNF98 (zinc finger protein 98)
- ZSCAN1 (zinc finger and SCAN domain containing 1)
- ZSCAN18 (zinc finger and SCAN domain containing 18)

Gene list: LINC01233
